GO term: ITP metabolic process
Species: Saccharomyces cerevisiae S288C
Database: Gene Ontology annotations
Description: The chemical reactions and pathways involving ITP, inosine triphosphate.
Identifier: GO:0046041
Synonyms: ITP metabolism
Parent terms: is a nucleoside triphosphate metabolic process; is a purine ribonucleotide metabolic process; is a purine ribonucleoside triphosphate metabolic process
Aspect: biological process
Evidence codes: IEA electronic annotation

Genes annotated directly (1):
- ADK2 (adenylate kinase ADK2): involved in, IEA
